cellular response to heat (GO:0034605)
Drosophila melanogaster, FlyEnrichr library GO Biological Process GeneRIF Predicted zscore

Set type: genes predicted for the term from their co-expression with genes already linked to it

Genes (32):
- Ada3 (transcriptional Adaptor 3)
- alpha-Cat (alpha Catenin)
- Apc2 (Adenomatous polyposis coli 2)
- Atg5 (Autophagy-related 5)
- cav (caravaggio)
- Cdc6 (Cell division cycle 6)
- Cdk1 (Cyclin-dependent kinase 1)
- chm (chameau)
- Ctps (CTP synthase)
- Dcp-1 (Death caspase-1)
- eIF4B (eukaryotic translation initiation factor 4B)
- exd (extradenticle)
- Grip75 (Grip75)
- gus (gustavus)
- Hel25E (Helicase at 25E)
- Hpf1 (Histone PARylation factor 1)
- Kdm4A (Lysine demethylase 4A)
- Mad (Mothers against dpp)
- MED24 (Mediator complex subunit 24)
- MRG15 (MORF-related gene 15)
- Parp1 (Poly-(ADP-ribose) polymerase 1)
- pea (peanuts)
- Pten (Phosphatase and tensin homolog)
- r2d2 (r2d2)
- Sfmbt (Scm-related gene containing four mbt domains)
- SkpA (SKP1-related A)
- slx1 (nuclease slx1)
- Spc25 (Spc25)
- Su(H) (Suppressor of Hairless)
- SuUR (Suppressor of Under-Replication)
- Tctp (Translationally controlled tumor protein)
- Utx (Utx histone demethylase)
